# interleukin-6-mediated signaling pathway

Organism: Xenopus laevis
Source: Gene Ontology annotations
Aspect: biological process
Evidence codes: IEA electronic annotation; ISS sequence or structural similarity

The series of molecular signals initiated by interleukin-6 binding to a receptor on the surface of a target cell, and ending with the regulation of a downstream cellular process, e.g. transcription.

Genes annotated directly (3):
- stat3.L (signal transducer and activator of transcription 3 gene 1 L homeolog): acts upstream of or within, ISS
- stat3.2.L (signal transducer and activator of transcription 3, gene 2 L homeolog): acts upstream of or within, ISS
- il6st.L (interleukin 6 cytokine family signal transducer L homeolog): acts upstream of or within, IEA

Identifier: GO:0070102
Synonyms: interleukin-6-mediated signalling pathway
Parent terms: is a cytokine-mediated signaling pathway; part of cellular response to interleukin-6
